Transcription factor: FEZF1 (FEZ family zinc finger 1)
Species: Homo sapiens
Database: ChEA3 tissue library, other lower GI
Content: genes co-expressed with the factor in samples of this tissue

Co-expressed genes (300):
KRT18P68, PPIAP17, AC074121.4, NEUROG2, RTN3P1, AC015977.5, RP1-13D10.2, MAPRE1P1, AC004066.2, RPL35AP15, CTAGE13P, KRT8P32, HINT1P1, CNN2P9, RP11-385M4.2, AC090602.2, RP11-227D13.2, ALDOAP1, NIFKP1, FOXD4L3, AC016724.6, CBY3, RP11-382A20.1, FOXB2, HMGB1P13,
RP11-172C16.4, KRT8P5, KRTAP10-2, RP11-731J8.1, RP1-102G20.2, CYP26C1, KRT8P30, SPDYE14, AC090286.2, RP11-781E19.1, SDAD1P2, SLC15A5, RP11-350O14.18, TSSK1A, CPSF4L, SNX5P1, EEF1A1P36, RP11-760D2.13, RPL22P11, PDCD1, HBZP1, MEPE, ALOXE3, CLPSL2, KRT8P14,
RP11-48O20.5, AC068134.10, NDUFB8P2, HMGB3P10, TBC1D3C, KREMEN2, CBX3P3, RP11-216L13.17, TUBAP1, AC006461.2, KRT8P9, TBCAP3, FABP5P1, SMOC1, RP11-259G18.2, SRSF9P1, IGLV1-36, RP11-57C13.5, CFL1P3, KRTAP5-9, CLDN24, PIP, TSSK6, CD24P4, RPL17P45,
MBL3P, XRCC6P2, H3C11, AK6P2, RPS3AP26, EGR4, OR7A5, LL0XNC01-240C2.1, TBC1D3, RP11-236P24.1, ZSWIM4, ADARB2, RPSAP13, RPL27AP8, RP11-366M4.2, RPL7AP2, RGS9BP, RP11-368M16.3, GAPDHP2, CTD-2105E13.6, GJD3, CTC-512J14.7, CST4, GNMT, AIMP1P1,
KRT18P11, DDX11L2, RP5-1120P11.4, RP11-211A18.2, KRT18P25, RP11-727F15.14, MTND2P31, LUZP4P1, RP11-250H24.6, OR7E91P, TRIM80P, HSFY1, RAC1P3, RP11-340I6.6, MTND2P38, TUBA3GP, RP11-651P23.4, FAM8A6P, MTND2P29, TESMIN, FBXW11P1, PRB3, TLCD1, CBR3, TMED10P1,
HSPA8P14, PNLIPP1, RPL29P22, XXBAC-BPG246D15.9, SOX30, TNRC18P1, MSANTD1, RPSAP8, RP11-385D13.1, ZIM2, RPL7AP73, CREB3L1, RPS19P1, RP11-10G12.2, NALF2, DHH, MYBPHL, AC018638.1, NLRP5, DMBX1, CST1, EIF5AP2, RP11-458I7.1, RP11-309P22.1, RPL35AP19,
RPS4XP2, PTCHD4, CH17-125A10.1, C2CD4D, RP11-25H11.1, RP11-561B11.1, RPL4P1, C1orf122, MFSD6L, SEMA4A, KRT18P24, RP1-317E23.6, OBSCN-AS1, KRTCAP3, RP11-710M11.1, GS1-309P15.4, DUOXA1, EAF2, HMGA1P8, SLC25A48, RP3-407E4.4, LEKR1, UNC5A, RPS3P2, TP53TG5,
CLIC3, RP11-1O7.1, RPS3AP44, KRT8P24, XAGE5, C19orf53, SPMIP8, CYP51A1P3, CNFN, RPL7P52, FBXL9P, EPO, MTND5P14, RPL7L1P10, RPL3P13, SMS, RP11-324J13.1, H3C9P, FOLR1, GPR152, ABCC6P2, RPL5P3, NQO1, GMPR, ASCL2,
TMEM221, RP11-142L4.2, PRSS40A, FBXW4P1, RNF183, SAMD10, CYB5A, PEBP4, CDH20, MASTL, CSRP2, RP5-1106E3.1, KCTD4, NEK2, MEIG1, P2RX6, SDSL, SCGB1D2, ZNF672, SCX, PODXL2, EEF1GP4, ECHDC3, MT1F, NALCN,
RPS18P12, SOX7, CLUL1, NUDT16, RASA4DP, PLPP5, AZGP1, PXMP4, STX19, CD300LD, ATP5F1E, CATSPERD, PERM1, FAM177B, ERVMER34-1, RORC, FXYD4, ALDH3B2, FETUB, PPA1, AQP6, ABCG1, CTD-2006C1.10, ATP6V0E2, SLC7A4,
RPS10P28, NDUFC2, ACP6, FRAT2, RP11-544O24.2, RP11-514P8.6, RCC2P6, ERLEC1, PTPN1, AREG, RPS20P23, RP11-779O18.2, TM4SF1, HDDC3, CRYBB2, TMED6, TEKT4P2, AJM1, FDFT1, TUSC2, RP11-807H22.5, YBX1P2, SPHK1, ETV2, CPLANE2,
RGS17P1, CTNNA2, SYCE1L, FBXL16, HOXB3, KRT10-AS1, FSTL3, LHX5, WHRN, AC007272.3, SYNE4, ZNF528, NEK6, RP11-474G23.1, PCARE, TMSB10, MYL10, CITED4, POLRMTP1, CTB-1I21.2, SWT1, CD52, ATP6V1G1, RP11-717K11.2, RP11-308N19.5
